Organism: Homo sapiens
Source: Harmonizome dataset HMDB Metabolites of Enzymes
Set type: metabolite
Association: protein-metabolite associations by manual literature curation
Measurement: association by literature curation

Genes (34):
- PNLIPRP2 (pancreatic lipase related protein 2 (gene/pseudogene))
- CPT2 (carnitine palmitoyltransferase 2)
- PNPLA4 (patatin like domain 4, phospholipase and triacylglycerol lipase)
- PLB1 (phospholipase B1)
- APOA5 (apolipoprotein A5)
- APOE (apolipoprotein E)
- MOGAT1 (monoacylglycerol O-acyltransferase 1)
- P4HB (prolyl 4-hydroxylase subunit beta)
- DGAT1 (diacylglycerol O-acyltransferase 1)
- MTTP (microsomal triglyceride transfer protein)
- LIPE (lipase E, hormone sensitive type)
- APOC3 (apolipoprotein C3)
- CETP (cholesteryl ester transfer protein)
- MGLL (monoglyceride lipase)
- PNPLA3 (patatin like domain 3, 1-acylglycerol-3-phosphate O-acyltransferase)
- CPT1B (carnitine palmitoyltransferase 1B)
- SLC27A1 (solute carrier family 27 member 1)
- CEL (carboxyl ester lipase)
- CPT1A (carnitine palmitoyltransferase 1A)
- APOB (apolipoprotein B)
- MOGAT3 (monoacylglycerol O-acyltransferase 3)
- LIPF (lipase F, gastric type)
- PNLIP (pancreatic lipase)
- APOA4 (apolipoprotein A4)
- CES1 (carboxylesterase 1)
- LIPG (lipase G, endothelial type)
- APOA1 (apolipoprotein A1)
- DGAT2 (diacylglycerol O-acyltransferase 2)
- CD36 (CD36 molecule (CD36 blood group))
- PNLIPRP1 (pancreatic lipase related protein 1)
- LPL (lipoprotein lipase)
- LIPA (lipase A, lysosomal acid type)
- MOGAT2 (monoacylglycerol O-acyltransferase 2)
- LIPC (lipase C, hepatic type)

Set: TG(24:1(15Z)/24:1(15Z)/22:6(4Z,7Z,10Z,13Z,16Z,19Z))
Link: http://www.hmdb.ca/metabolites/HMDB52155
